Organism: Homo sapiens
Source: Enrichr library HuBMAP ASCTplusB augmented 2022
Set type: marker genes of a cell type
Resource: https://hubmapconsortium.github.io/ccf-asct-reporter/

Genes (104):
- ACTL6A (actin like 6A)
- ARHGAP9 (Rho GTPase activating protein 9)
- BIN2 (bridging integrator 2)
- BRIX1 (biogenesis of ribosomes BRX1)
- CCDC137 (coiled-coil domain containing 137)
- CCL3 (C-C motif chemokine ligand 3)
- CCL4 (C-C motif chemokine ligand 4)
- CCL4L2 (C-C motif chemokine ligand 4 like 2)
- CCR7 (C-C motif chemokine receptor 7)
- CCT5 (chaperonin containing TCP1 subunit 5)
- CCT6A (chaperonin containing TCP1 subunit 6A)
- CD2 (CD2 molecule)
- CD247 (CD247 molecule)
- CD3D (CD3 delta subunit of T-cell receptor complex)
- CD3E (CD3 epsilon subunit of T-cell receptor complex)
- CD48 (CD48 molecule)
- CD5 (CD5 molecule)
- CD52 (CD52 molecule)
- CD53 (CD53 molecule)
- CD69 (CD69 molecule)
- CD8B (CD8 subunit beta)
- CD96 (CD96 molecule)
- CENPH (centromere protein H)
- COIL (coilin)
- CSE1L (chromosome segregation 1 like)
- CST7 (cystatin F)
- CXCR3 (C-X-C motif chemokine receptor 3)
- CYTIP (cytohesin 1 interacting protein)
- DBF4 (DBF4-CDC7 kinase regulatory subunit)
- DSN1 (DSN1 component of MIS12 kinetochore complex)
- EBNA1BP2 (EBNA1 binding protein 2)
- FARSB (phenylalanyl-tRNA synthetase subunit beta)
- GIMAP7 (GTPase, IMAP family member 7)
- GMNN (geminin DNA replication inhibitor)
- GNLY (granulysin)
- GPR171 (G protein-coupled receptor 171)
- GZMA (granzyme A)
- GZMB (granzyme B)
- GZMH (granzyme H)
- GZMK (granzyme K)
- HCLS1 (hematopoietic cell-specific Lyn substrate 1)
- ICOS (inducible T cell costimulator)
- IL2RB (interleukin 2 receptor subunit beta)
- IL2RG (interleukin 2 receptor subunit gamma)
- ILF2 (interleukin enhancer binding factor 2)
- KNSTRN (kinetochore localized astrin (SPAG5) binding protein)
- KPNA2 (karyopherin subunit alpha 2)
- LRR1 (leucine rich repeat protein 1)
- MCM4 (minichromosome maintenance complex component 4)
- MCM7 (minichromosome maintenance complex component 7)
- MIS18A (MIS18 kinetochore protein A)
- MRPS35 (mitochondrial ribosomal protein S35)
- MYC (MYC proto-oncogene, bHLH transcription factor)
- NIFK (nucleolar protein interacting with the FHA domain of MKI67)
- NIP7 (nucleolar pre-rRNA processing protein NIP7)
- NKG7 (natural killer cell granule protein 7)
- NOL11 (nucleolar protein 11)
- OLA1 (Obg like ATPase 1)
- P2RY10 (P2Y receptor family member 10)
- PDCD5 (programmed cell death 5)
- POLA2 (DNA polymerase alpha 2, accessory subunit)
- PRPF4 (pre-mRNA splicing tri-snRNP complex factor PRPF4)
- PTPN7 (protein tyrosine phosphatase non-receptor type 7)
- PTPRC (protein tyrosine phosphatase receptor type C)
- PTPRCAP (protein tyrosine phosphatase receptor type C associated protein)
- PYHIN1 (pyrin and HIN domain family member 1)
- RAE1 (ribonucleic acid export 1)
- RAN (RAN, member RAS oncogene family)
- RANBP1 (RAN binding protein 1)
- RASAL3 (RAS protein activator like 3)
- RFC4 (replication factor C subunit 4)
- RFC5 (replication factor C subunit 5)
- RFWD3 (ring finger and WD repeat domain 3)
- SAAL1 (serum amyloid A like 1)
- SASH3 (SAM and SH3 domain containing 3)
- SCML4 (Scm polycomb group protein like 4)
- SH2D1A (SH2 domain containing 1A)
- SIRPG (signal regulatory protein gamma)
- SIT1 (signaling threshold regulating transmembrane adaptor 1)
- SKAP1 (src kinase associated phosphoprotein 1)
- SLA (Src like adaptor)
- SLAMF1 (signaling lymphocytic activation molecule family member 1)
- SLAMF6 (SLAM family member 6)
- SNX20 (sorting nexin 20)
- TAGAP (T cell activation RhoGTPase activating protein)
- TFAM (transcription factor A, mitochondrial)
- THEMIS (thymocyte selection associated)
- TIGIT (T cell immunoreceptor with Ig and ITIM domains)
- TIMCC (TIM double twin CX3C motif chaperone)
- TIMM9 (translocase of inner mitochondrial membrane 9)
- TIPIN (TIMELESS interacting protein)
- TMPO (thymopoietin)
- TRAC (T cell receptor alpha constant)
- TRAF3IP3 (TRAF3 interacting protein 3)
- TRAT1 (T cell receptor associated transmembrane adaptor 1)
- TRBC1 (T cell receptor beta constant 1)
- TRGC1 (T cell receptor gamma constant 1)
- TRGC2 (T cell receptor gamma constant 2)
- TSFM (Ts translation elongation factor, mitochondrial)
- UBASH3A (ubiquitin associated and SH3 domain containing A)
- UTP18 (UTP18 small subunit processome component)
- YEATS4 (YEATS domain containing 4)
- ZAP70 (zeta chain of T cell receptor associated protein kinase 70)
- ZNF683 (zinc finger protein 683)

Gene list: Naive Thymus-Derived CD8-positive, Alpha-Beta T cell - Respiratory System
